Structure: maxillary sinus gland mesenchyme
Species: Mus musculus
Database: Alliance of Genome Resources curated wild-type expression
Identifier: EMAPA:38114
Parent terms: is a nasal gland mesenchyme; part of maxillary sinus gland
Aspect: anatomical structure

Genes expressed here (1):
- Fgf10 (fibroblast growth factor 10): (TS24, RNA in situ) PMID:27590203
